Factor: atfs-1 (Stress activated transcription factor atfs-1)
Species: Caenorhabditis elegans
Database: GTRD 18.06
Method: at least one ChIP-seq meta-cluster of the factor in the promoter, -1000 to +100 bp from the transcription start site

Bound genes (56):
K08F11.6, F22E12.10, ugt-50, C37H5.5, F56C11.3, T04C10.9, pek-1, C37H5.15, F19B2.5, rpl-3, F44E7.4, rpl-12, K08F11.7, F44E5.4, F44E7.17, F44E5.5, H28G03.2, rpa-2, B0205.13, Y37A1B.333, lin-54, atm-1, Y67D8A.7, tctn-1, cyc-2.1,
chca-1, hsp-6, Y43F8B.2, T04C10.7, T04C10.8, K11H12.8, Y37A1B.336, cyp-33C8, tag-115, pcs-1, rpl-35, hrpu-2, C54E4.10, DC2.5, K11H12.12, spg-7, ymel-1, F44E7.5, rpl-15, Y37A1B.332, Y47G6A.14, mir-52, Y37A1B.337, mir-253, C46C2.2,
K11H12.13, mtcu-2, F22E12.9, F44E7.13, epn-1, tin-44
